Relations of Homo sapiens TRIB3 in curated interaction databases, through Pathway Commons

TRIB3 interacts with ACACA (BioGRID) [PMID 34128473]; ACTB (BioGRID) [PMID 34729304]; AKAP8L (IntAct/BioGRID) [PMID 32296183]; AKT1 (BioGRID/HPRD) [PMID 12791994, 30071535, 31844113]; AKT2 (BioGRID/HPRD) [PMID 12791994, 30071535]; APOBEC3A (BioGRID) [PMID 22977230]; APOBEC3C (IntAct/BioGRID) [PMID 22977230, 32296183, 33961781]; APP (BioGRID) [PMID 21832049]; AR (BioGRID) [PMID 32814769]; ARMC7 (IntAct/BioGRID) [PMID 32296183]; ATF4 (BIND/IntAct/BioGRID/HPRD) [PMID 12743605, 18276110, 20211142, 25416956, 25910212, 32296183]; ATF5 (IntAct/BioGRID) [PMID 12743605, 18276110]; BAG3 (IntAct/BioGRID) [PMID 32296183]; BCL6 (IntAct/BioGRID) [PMID 16147992, 32296183]; BFSP2 (IntAct/BioGRID) [PMID 32296183]; BMPR2 (BioGRID) [PMID 17576816]; C21orf58 (BioGRID) [PMID 32296183]; C22orf39 (IntAct/BioGRID) [PMID 32296183]; CAMK1D (IntAct/BioGRID) [PMID 32707033]; CBX8 (IntAct/BioGRID) [PMID 32296183]; CCT3 (IntAct/BioGRID) [PMID 32707033]; CCT4 (IntAct/BioGRID) [PMID 32707033]; CCT5 (IntAct/BioGRID) [PMID 32707033]; CCT6A (IntAct/BioGRID) [PMID 32707033]; CCT7 (IntAct/BioGRID) [PMID 32707033].
TRIB3 interacts with CCT8 (IntAct/BioGRID) [PMID 32707033]; CDC25A (BioGRID) [PMID 20606298]; CHAF1A (IntAct/BioGRID) [PMID 32296183]; CLCNKA (IntAct/BioGRID) [PMID 32296183]; COP1 (IntAct/BioGRID) [PMID 21572435, 25117710, 26186194, 28514442, 30692133, 31125554 and 2 more]; COPS6 (IntAct/BioGRID/HPRD) [PMID 16169070]; CSNK2B (BioGRID) [PMID 18276110]; CTAG1A (IntAct/BioGRID) [PMID 32296183]; CTAG1B (IntAct/BioGRID) [PMID 32296183]; CTNNB1 (BioGRID) [PMID 31995275]; DDB1 (IntAct/BioGRID) [PMID 32707033]; DDIT3 (BIND/BioGRID/HPRD) [PMID 15775988, 17872950]; DET1 (IntAct/BioGRID) [PMID 32707033]; DMWD (IntAct) [PMID 32814053]; DPPA3 (IntAct/BioGRID) [PMID 32296183]; DTX2 (IntAct/BioGRID) [PMID 32296183]; EEF1G (IntAct/BioGRID/HPRD) [PMID 16169070]; EFEMP2 (IntAct/BioGRID) [PMID 32296183]; EGFR (BioGRID) [PMID 32694521]; EPHB6 (IntAct/BioGRID) [PMID 32296183]; EXOSC5 (IntAct/BioGRID) [PMID 32296183]; FAAP20 (IntAct/BioGRID) [PMID 32296183]; FAM161A (IntAct/BioGRID) [PMID 32296183]; FAM90A1 (IntAct/BioGRID) [PMID 32296183]; FBXO7 (BioGRID) [PMID 27503909].
TRIB3 interacts with FN1 (BioGRID) [PMID 18276110]; GATD1 (BioGRID) [PMID 26186194, 33961781]; GDF9 (IntAct/BioGRID/HPRD) [PMID 16169070]; GIT1 (IntAct/BioGRID/HPRD) [PMID 16169070]; GLIS3 (IntAct/BioGRID) [PMID 32296183]; GPATCH2L (IntAct/BioGRID) [PMID 32296183]; GRB2 (IntAct/BioGRID) [PMID 32296183]; GRN (BioGRID) [PMID 18276110]; GSK3B (BioGRID) [PMID 34729304, 34921867]; HAT1 (IntAct/BioGRID) [PMID 32296183]; HDAC4 (IntAct/BioGRID) [PMID 32296183]; HLA-B (BioGRID) [PMID 18276110]; HNRNPF (IntAct/BioGRID) [PMID 32296183]; HOXB5 (IntAct/BioGRID) [PMID 32296183]; HOXC8 (IntAct/BioGRID) [PMID 32296183]; IL16 (IntAct/BioGRID) [PMID 32296183]; INCA1 (IntAct/BioGRID) [PMID 32296183]; INO80B (IntAct/BioGRID) [PMID 32296183]; IRX6 (IntAct/BioGRID) [PMID 32296183]; KANK2 (IntAct/BioGRID) [PMID 32296183]; KAT5 (IntAct/BioGRID/HPRD) [PMID 16169070]; KLHL38 (IntAct/BioGRID) [PMID 32296183]; KRT1 (BioGRID) [PMID 34729304]; KRT26 (IntAct/BioGRID) [PMID 32296183]; KRT9 (BioGRID) [PMID 34729304].
TRIB3 interacts with LENG1 (IntAct/BioGRID) [PMID 32296183]; LMO2 (IntAct/BioGRID) [PMID 32296183]; LMO3 (IntAct/BioGRID) [PMID 32296183]; LTBP4 (BioGRID) [PMID 18276110]; MAP2K1 (IntAct) [PMID 15299019]; MAP2K7 (IntAct) [PMID 15299019]; MAPKAPK5 (IntAct/BioGRID) [PMID 32707033]; MCM3AP (BioGRID) [PMID 18276110]; MDFI (IntAct/BioGRID) [PMID 25910212]; MISP (IntAct/BioGRID) [PMID 32296183]; MYC (BioGRID) [PMID 33298911]; MYH10 (BioGRID) [PMID 34729304]; MYH9 (BioGRID) [PMID 34729304]; MYO18A (BioGRID) [PMID 18276110]; NOLC1 (IntAct/BioGRID) [PMID 32707033]; NPM1 (BioGRID) [PMID 28486108, 32929351]; OIP5 (IntAct/BioGRID) [PMID 32296183]; OSTF1 (BioGRID) [PMID 32296183]; PADI4 (IntAct/BioGRID) [PMID 32296183]; PARD6B (IntAct/BioGRID) [PMID 32296183]; PARP1 (BioGRID) [PMID 34729304]; PCSK5 (IntAct/BioGRID) [PMID 32296183]; PITX2 (IntAct/BioGRID) [PMID 32296183]; PKNOX2 (IntAct/BioGRID) [PMID 32296183]; PML (BioGRID) [PMID 28486108, 32929351].
TRIB3 interacts with PPARA (BioGRID) [PMID 32621919]; PPARG (BioGRID) [PMID 32929351]; PPP1R26 (IntAct/BioGRID) [PMID 32296183]; PRKAB2 (IntAct/BioGRID) [PMID 32296183]; PRKCA (BioGRID) [PMID 32694521]; PRMT5 (IntAct/BioGRID) [PMID 23455924]; PRR19 (IntAct/BioGRID) [PMID 32296183]; PSMA3 (BioGRID) [PMID 18276110]; RARA (BioGRID) [PMID 28486108, 32929351]; RBM4 (BioGRID) [PMID 18276110]; RBM48 (IntAct/BioGRID/HPRD) [PMID 16169070]; RELA (BioGRID/HPRD) [PMID 12736262]; RIDA (BioGRID) [PMID 18276110]; RIGI (BioGRID) [PMID 32513696]; RPGRIP1 (IntAct/BioGRID) [PMID 25416956, 25910212]; RPSA (BioGRID) [PMID 18276110]; SAMD11 (IntAct/BioGRID) [PMID 32296183]; SAXO1 (IntAct/BioGRID) [PMID 32296183]; SAXO4 (IntAct/BioGRID) [PMID 32296183]; SCNM1 (IntAct/BioGRID) [PMID 32296183]; SETDB1 (IntAct/BioGRID/HPRD) [PMID 16169070]; SHFL (IntAct/BioGRID) [PMID 32296183]; SIAH1 (BioGRID) [PMID 18276110]; SIRT1 (BioGRID) [PMID 31125554]; SMAD3 (BioGRID) [PMID 21896644].
TRIB3 interacts with SMURF1 (BioGRID) [PMID 17576816]; SNRK (BioGRID) [PMID 28117339]; SNRPC (IntAct/BioGRID) [PMID 32296183]; SPAG8 (IntAct/BioGRID) [PMID 32296183]; SPG21 (IntAct/BioGRID) [PMID 32296183]; SPRED1 (IntAct) [PMID 32814053]; SQSTM1 (BioGRID) [PMID 26268733, 31286822]; STK40 (IntAct/BioGRID) [PMID 26186194, 28514442, 32707033, 33961781]; SUB1 (IntAct/BioGRID) [PMID 32707033]; SUOX (IntAct/BioGRID) [PMID 32296183]; TCF19 (IntAct/BioGRID) [PMID 32296183]; TCP1 (IntAct/BioGRID) [PMID 32707033]; TEKT3 (IntAct/BioGRID) [PMID 32296183]; TEKT4 (IntAct/BioGRID) [PMID 32296183]; TIMM13 (IntAct/BioGRID) [PMID 32707033]; TIMM8A (IntAct/BioGRID) [PMID 32707033]; TIMM8B (IntAct/BioGRID) [PMID 32707033]; TLE5 (IntAct/BioGRID) [PMID 32296183]; TNFAIP3 (BioGRID) [PMID 34729304]; TOP3B (BioGRID) [PMID 35748872]; TRAF6 (BioGRID) [PMID 35668944]; TRIM55 (BioGRID) [PMID 31391242]; TRIM63 (BioGRID) [PMID 31391242]; TTC23 (IntAct/BioGRID) [PMID 32296183]; TWIST1 (BioGRID) [PMID 31235507].
TRIB3 interacts with UBTD2 (IntAct/BioGRID) [PMID 32296183]; USP20 (BioGRID) [PMID 32296183]; UTP23 (IntAct/BioGRID) [PMID 32296183]; ZNF417 (IntAct/BioGRID) [PMID 32296183]; ZNF44 (BioGRID) [PMID 33961781]; ZNF587 (IntAct/BioGRID) [PMID 32296183].
TRIB3 is in a complex with DDIT3 (CORUM) [PMID 15775988].